Organism: Rattus norvegicus
Source: Gene Ontology annotations
Aspect: biological process
Evidence codes: IBA biological aspect of ancestor; IEA electronic annotation; IMP mutant phenotype; ISO sequence orthology; ISS sequence or structural similarity

Genes annotated directly (9):
- Bcl11a (BCL11 transcription factor A): involved in, ISO
- Epha7 (Eph receptor A7): involved in, IEA; ISO
- Fgf13 (fibroblast growth factor 13): involved in, ISS; ISO
- Fstl4 (follistatin-like 4): acts upstream of or within, ISO
- Ifrd1 (interferon-related developmental regulator 1): acts upstream of or within, ISO
- Ptprs (protein tyrosine phosphatase, receptor type, S): involved in, ISS; ISO
- Rgma (repulsive guidance molecule BMP co-receptor a): involved in, IMP PMID:23744345
- Ulk1 (unc-51 like autophagy activating kinase 1): acts upstream of or within, ISO | involved in, IBA; IEA
- Ulk2 (unc-51 like autophagy activating kinase 2): acts upstream of or within, ISO | involved in, IBA; IEA

Further genes annotated to more specific terms (2):
Spart Spp1

GO term: negative regulation of collateral sprouting
Any process that stops, prevents, or reduces the frequency, rate or extent of collateral sprouting.
Identifier: GO:0048671
Synonyms: down regulation of collateral sprouting; down-regulation of collateral sprouting; downregulation of collateral sprouting
Parent terms: is a negative regulation of cell growth; is a negative regulation of developmental growth; is a regulation of collateral sprouting; is a negative regulation of axonogenesis
Regulates: negatively regulates collateral sprouting
Child terms with annotated genes: negative regulation of collateral sprouting of intact axon in response to injury (1); negative regulation of collateral sprouting in absence of injury (1)
